replication fork
Danio rerio, Gene Ontology annotations

The Y-shaped region of a replicating DNA molecule, resulting from the separation of the DNA strands and in which the synthesis of new strands takes place. Also includes associated protein complexes.

Identifier: GO:0005657
Parent terms: is a cellular anatomical structure; part of chromosome
Child terms with annotated genes: DNA replication factor C complex (2); replisome (8); nuclear replication fork (17)
Aspect: cellular component
Evidence codes: IBA biological aspect of ancestor; IEA electronic annotation; ISS sequence or structural similarity

Genes annotated directly (3):
- xrcc2 (X-ray repair complementing 2): located in, IEA
- uhrf1 (ubiquitin-like with PHD and ring finger domains 1): located in, ISS
- primpol (primase and polymerase (DNA-directed)): located in, ISS

Genes annotated directly: is active in, IBA (5):
- si:ch73-71d17.2 (si:ch73-71d17.2)
- tex264b (testis expressed 264, ER-phagy receptor b)
- polh (polymerase (DNA directed), eta)
- rad51d (RAD51 paralog D)
- radx (RPA1 related single stranded DNA binding protein)

Further genes annotated to more specific terms (19):
- tonsl (tonsoku-like, DNA repair protein)
- pold2 (polymerase (DNA directed), delta 2, regulatory subunit)
- mms22l (MMS22-like, DNA repair protein)
- mus81 (MUS81 structure-specific endonuclease subunit)
- parp1 (poly (ADP-ribose) polymerase 1)
- pola2 (polymerase (DNA directed), alpha 2)
- smarcal1 (SWI/SNF related, matrix associated, actin dependent regulator of chromatin, subfamily a-like 1)
- rpa1 (replication protein A1)
- tipin (timeless interacting protein)
- pold3 (polymerase (DNA-directed), delta 3, accessory subunit)
- carm1 (coactivator associated arginine methyltransferase 1)
- wdhd1 (WD repeat and HMG-box DNA binding protein 1)
- timeless (timeless circadian clock)
- twnk (twinkle mtDNA helicase)
- rfc1 (replication factor C (activator 1) 1)
- etaa1b (ETAA1 activator of ATR kinase b)
- pold4 (DNA polymerase delta 4, accessory subunit)
- pola1 (polymerase (DNA directed), alpha 1)
- rfc2 (replication factor C (activator 1) 2)
